microRNA set: PPP1R12A
Species: Homo sapiens
Database: miEAA, NPInter precursor

microRNAs (1):
hsa-mir-30c-1
